Organism: Gallus gallus
Source: Gene Ontology annotations
Aspect: molecular function
Evidence codes: IBA biological aspect of ancestor; IEA electronic annotation

Genes annotated directly (5):
- SUMO1: enables, IBA
- DDRGK1 (DDRGK domain containing 1): enables, IBA; IEA
- PARP9 (poly(ADP-ribose) polymerase family member 9): enables, IBA; IEA
- SUMO3: enables, IBA
- SUMO2: enables, IBA

Genes annotated directly: enables, IEA (14):
- CDK5RAP3 (CDK5 regulatory subunit associated protein 3)
- CEBPB (CCAAT/enhancer binding protein beta)
- DTX3L
- HGS (hepatocyte growth factor-regulated tyrosine kinase substrate)
- ITCH
- JUN (Jun proto-oncogene, AP-1 transcription factor subunit)
- PRR7 (proline rich 7, synaptic)
- PTPRN (protein tyrosine phosphatase, receptor type N)
- STAM (signal transducing adaptor molecule)
- STAT1 (signal transducer and activator of transcription 1)
- STAT2 (signal transducer and activator of transcription 2)
- TLR3 (toll like receptor 3)
- TRIP4 (thyroid hormone receptor interactor 4)
- USP13 (ubiquitin specific peptidase 13)

Further genes annotated to more specific terms (168):
CCT2, MAP1LC3B, UBE2J2, MC1R, OTUB1, STX8, TMEM173, CACUL1, DBT, IKBKE, FAF2, MC4R, LRPPRC, ARRDC1, FAF1, CLU, HSPD1, SYT11, SLF1, ERLIN2, TRAF5, ERBB3, YOD1, FZD4, FZD6,
PARK2, LAPTM5, SMAD6, FANCL, TPI1, SMAD5, ARIH1, UCHL1, RPL23, CUL4B, EIF4E2, MYOD1, TRAF2, CCDC50, UBE2J1, AXIN2, FZD8, FBXO7, CUL1, BRCA1, DTX1, ELOB, TRIM37, SLC22A18, ATXN3,
KCNH2, SQSTM1, AMBRA1, HAPSTR1, STUB1, AXIN1, MUL1, PRKAR1A, SPOPL, CUL3, PA2G4, CASP10, BCL2, GABARAPL1, RNF8, RPL5, PRR5L, CASP8, TANK, DET1, KCNQ1, UBOX5, HERC2, ERLIN1, CALR,
NEK6, GPR37, PSMD1, RB1, LOC107051449, UBE2K, PINK1, HM13, ABCB1LA, A0A8V0XJF1, WFS1, NGFR, USP25, SCAMP3, CUL2, HIF1A, ATP6V0C, RHOBTB3, BLZF1, XRCC5, HSP90AB1, FBXW7, CXCR4, UBE2G1, WBP1L,
PAX6, YWHAZ, UBE2W, A0A8V0XAB0, CUL5, PRKAR2B, UBE2T, GPI, RNF34, ACVR1B, JAK1, RNF20, MFN2, RFFL, GABARAPL2, HSPA5, BECN1, EGFR, TRAF1, BAG2, NDUFS2, PRDX6, RAD18, MFHAS1, PER3,
RALA, UQCRC1, CACYBP, BAG5, PIAS4, LOC101748577, SNCAIP, RBX1, BAG4, TRIM28, SPOP, SMG5, AUP1, TRIB1, CBS, SMC6, USP2, PRKAR2A, AICDA, MDM2, PCBP2, KDM4A, YWHAE, VCL, DNM1L,
CASC3, RPA2, GLMN, APBB1, HSPA8, SHPRH, TRAF4, NLK, UBXN7, HSPA9, FOXO1, NFE2L2, CUL4A, UBE2B, JKAMP, SPG20, DNAJA1, APC

GO term: ubiquitin-like protein ligase binding
Binding to a ubiquitin-like protein ligase, such as ubiquitin-ligase.
Identifier: GO:0044389
Synonyms: E3 protein ligase binding; small conjugating protein ligase binding
Parent terms: is a enzyme binding
Child terms with annotated genes: ubiquitin protein ligase binding (170)
